Organism: Canis lupus familiaris
Source: Gene Ontology annotations
Aspect: biological process
Evidence codes: IEA electronic annotation

Genes annotated directly: involved in, IEA (4):
PLIN5 STUB1 PAQR3 TWIST1

GO term: negative regulation of peroxisome proliferator activated receptor signaling pathway
Any process that stops, prevents, or reduces the frequency, rate or extent of the peroxisome proliferator activated receptor signaling pathway.
Identifier: GO:0035359
Synonyms: negative regulation of peroxisome proliferator activated receptor signalling pathway; negative regulation of peroxisome proliferator-activated receptor signaling pathway; negative regulation of PPAR signaling pathway
Parent terms: is a regulation of peroxisome proliferator activated receptor signaling pathway; is a negative regulation of intracellular signal transduction
Regulates: negatively regulates peroxisome proliferator activated receptor signaling pathway
